quinolinate catabolic process
Sus scrofa, Gene Ontology annotations

The chemical reactions and pathways resulting in the breakdown of quinolinate, the anion of quinolinic acid, also known as 2,3-pyridinedicarboxylic acid.

Identifier: GO:0034213
Synonyms: quinolinate breakdown; quinolinate catabolism; quinolinate degradation
Parent terms: is a dicarboxylic acid catabolic process; is a quinolinate metabolic process; is a pyridine-containing compound catabolic process
Aspect: biological process
Evidence codes: IBA biological aspect of ancestor

Genes annotated directly (1):
- QPRT (quinolinate phosphoribosyltransferase): involved in, IBA
